Organism: Homo sapiens
Source: Enrichr library BioPlex 2017
Set type: proteins that physically interact with the named protein or belong to its complex
Resource: http://bioplex.hms.harvard.edu/

Genes (21):
ALX3, ARRB2, ATF2, BATF3, CREB3, CSNK2A2, CTSK, EEF1D, FGF8, HLX, JUNB, LLGL2, PES1, PIP4K2A, TAF7L, TCEANC2, TMA16, ZFP41, ZNF263, ZNF550, ZNF692

Set: C18orf25
